# PMC7829553 F1

Organism: Homo sapiens
Source: Enrichr library PFOCR Pathways 2023
Set type: genes read from a pathway figure of a published paper
Resource: https://pfocr.wikipathways.org/

Genes (13):
- ABCD1 (ATP binding cassette subfamily D member 1)
- ABCD2 (ATP binding cassette subfamily D member 2)
- ABCD3 (ATP binding cassette subfamily D member 3)
- ACAA1 (acetyl-CoA acyltransferase 1)
- ACAA1A
- BAAT (bile acid-CoA:amino acid N-acyltransferase)
- CRAT (carnitine O-acetyltransferase)
- DBP (D-box binding PAR bZIP transcription factor)
- GNPAT (glyceronephosphate O-acyltransferase)
- LBP (lipopolysaccharide binding protein)
- NUDT19 (nudix hydrolase 19)
- NUDT7 (nudix hydrolase 7)
- PXMP2 (peroxisomal membrane protein 2)

Study: PMC7829553
